# utilization of carbon source: decreased (acetic acid)

Organism: Candida albicans SC5314
Source: Candida Genome Database phenotype annotations

Genes whose perturbation gives this phenotype (4):
- CAT2 (carnitine O-acetyltransferase): null, homozygous diploid, classical genetics, strain is Ura+ PMID:18227254
- ACH1 (acetyl-CoA hydrolase): null, homozygous diploid, classical genetics PMID:18689527
- CTN1 (carnitine O-acetyltransferase): null, homozygous diploid, classical genetics, strain is Ura+ PMID:18227254
- FOX2 (bifunctional hydroxyacyl-CoA dehydrogenase/enoyl-CoA hydratase): null, homozygous diploid, classical genetics PMID:18832312

Parent terms: is a utilization of carbon source: decreased
